# plasma membrane bounded cell projection organization

Organism: Danio rerio
Source: Gene Ontology annotations
Aspect: biological process
Further genes annotated only to more specific terms: 645
Evidence codes: IEA electronic annotation; IMP mutant phenotype

A process that is carried out at the cellular level which results in the assembly, arrangement of constituent parts, or disassembly of a plasma membrane bounded prolongation or process extending from a cell, e.g. a cilium or axon.

Genes annotated directly (1):
- kif17 (kinesin family member 17): acts upstream of or within, IMP PMID:18304522

Genes annotated directly: involved in, IEA (4):
micall2b lama5 fat4 notch1b

Identifier: GO:0120036
Parent terms: is a cell projection organization
Child terms with annotated genes: neuron projection development (379); ruffle organization (2); microvillus organization (4); cilium organization (260); lamellipodium organization (4); neuron projection organization (3); plasma membrane bounded cell projection assembly (258)
